Organism: Mus musculus
Source: MSigDB 2026.2.Mm, GO biological process

Members (1399):
Eif2b2, Cd7, Pdgfb, Csf1, Fcna, Hif1a, Defa17, Acta2, Ptges3, Hoxa5, Rtn4, Mir135a-2, Gata2, Whrn, Tslp, Trmt112, Ulbp1, Btnl2, Trim6, Il34, Trim24, Stat3, Hmces, Tlr2, Cited1,
Tlr4, Barhl2, Larp4, Cd27, Il1rl2, Tent5c, Gdnf, Habp4, Csf2, Apobec1, Tlr7, Runx1, Lmntd2, Polr3b, Zmpste24, Mettl5, Hyal2, Mark1, Traf6, Pias3, Foxp1, Ptprj, Dhx57, Ngrn, Hnrnpab,
Bcl11a, Syk, Nkd2, Wdr5, Arfgef2, Sec16b, Gsdmd, Card11, Iqgap3, Pik3cd, Hmgb2, Plcb1, Rptor, Traf2, C3, Fgfr4, Slc2a10, Mup4, Dnd1, Tbk1, Tent5d, Tesc, Tgfb2, Calca, Slc26a9,
Nicol1, Chil5, Ret, Musk, Rhox2c, Exosc10, Ins1, C1qtnf4, Dkk1, Klhl22, Ntrk3, Fam76b, Setd1a, Ybx1, Agtr2, Nrxn1, Ep300, Mfn2, Vdr, Smarcd1, Tug1, Drosha, Ramp3, Obi1, Nprl2,
Tlr1, Prdx6b, Bmp6, Fgf8, Zfp683, Prkcz, Rbm47, Mbl2, Wnt6, Tradd, Rraga, Dnaja4, Pqbp1, Mzb1, Agpat1, Nr3c1, Dnmt3l, Il17b, F3, Slc6a6, Elavl4, Eif2b3, Cgas, Gata5, Zpr1,
Ddx41, Msh2, Psen1, Myh9, Larp4b, Nfkb1, Mapk13, Ptgfr, Crtam, Pla2r1, Trim27, Atad2b, Tbx21, Heg1, Fcer1g, Bmpr1a, Dhx36, Alox12b, Mir18, Plag1, Pcif1, Serpinf2, Tent4b, Angel2, Afap1l2,
Myocd, Tnp2, Cx3cl1, Kat8, Pparg, Pibf1, Lims1, Vstm2a, Scimp, Eif4a3l2, Fermt1, Usp4, Pde4b, Sgms1os1, Pdcd10, Tada3, Ifnb1, Rbx1, Sox17, Fcgr2b, Ikbkg, Stat4, Dll1, Xbp1, Fn1,
Tank, S100a13, Mustn1, Tet2, Il6ra, Maf, Inava, C3ar1, Tgfb1, Duox1, Bag2, Ifngr1, Hnf1a, Fgr, Rhox2b, Apob, Notch1, Traf3ip2, Tab1, Lacc1, Irak3, Il17rc, Myd88, Clcf1, Inhba,
Lef1, Rgcc, Padi4, Dnajb9, Prrc2b, Rpl11, Uap1, Trim28, Tsc2, Fuz, Sphk2, Tlr8, Ffar2, Lrp1, Txk, Ifi207, Zar1, Polr3c, Panx2, L1td1, Optn, Carmil2, Gpr65, Tgfbr1, Odam,
Plp1, Shh, Il1rl1, B2m, Samd1, Eif1, Nsun5, Akt2, Pou5f1, Igf2bp3, Pou3f3, Hgs, Gm58354, Hmga2, Sulf1, Tnfsf9, Bmp10, Apobec2, Angptl8, Adam10, Kif1b, Rbfox2, Tob1, Rbm10, Nat8f4,
Siglec1, Ccm2l, Ptpn22, Vps72, Mefv, Mmp14, Zfp750, Ephb1, Tomm70a, Nr1h2, Dennd1b, Ern1, Rxra, Mrgprb2, Nlrp3, Itga3, Samd4, Ppargc1a, Cyrib, Naip5, Irx1, Rab2b, Rpusd3, Mir23a, Egr1,
Hpx, Dnajc3, Lmna, Ifnar1, Serpine1, Htr2a, Akt1, Pawr, Igf2bp2, Ccl1, Cd40, Kit, Oas1c, Rbm20, Eif4a3l1, Tnfsf4, Lrp3, Adm2, Cdk6, Il12a, Hand2, Spi1, Defa26, Lck, Adcyap1,
Cd160, Mir466l, Met, Nr1i2, Vip, Adora2b, Men1, Mapk11, Mapk1, Cyp26b1, Kpna2, Ptafr, Dhx34, Trub2, Ago3, Ceacam20, C5ar1, Nox1, Rhox3c, Sgf29, Tigit, Clec7a, Tmf1, Ccl2, Klf4,
Ybx2, Rheb, Il36g, Usp21, Ets1, Id4, Pou2af1, Eif2ak4, Slirp, Hgf, Dll4, Src, Mir3960, Pomc, Tirap, Clec5a, Rnf135, Batf, Cd36, Lta, Foxd1, Larp1, Casp8, Pik3r3, Kmt5b,
Dgcr8, Ereg, Malt1, Fbll1, Zp3, Bmp7, Ash2l, Boll, Nod1, Pde4d, Unc93b1, Defa28, Mst1, Trem2, Prdm1, Nts, Ccn1, Plgrkt, Pkp1, Stat5b, Sod1, Ctcf, Kras, Cd1d1, Tle1,
Hspd1, Tlr3, Xaf1, Eif2b1, Gata3, Adam17, Igf1, Atf3, Etv4, Tnc, Eri2, Eri1, 6030468B19Rik, Hspa8, Mir21a, Cyba, Nos2, Eif4g2, Gata4, Atad2, Nck1, Fcgr3, Spry2, Lurap1, Irf1,
Robo1, Cdkn2a, Zswim8, Panx3, Gm45837, Sptbn1, Prkch, Tfap2a, Jmjd4, Mt3, Mef2c, Fam120a, Sorl1, Iapp, Polr3g, 4930402K13Rik, Ccn2, 5430402P08Rik, Med1, Klf1, Pkd2, Rps3, Zbtb7b, Gm42742, Hpse,
Tcf23, Foxp3, Meioc, Bcdin3d, Sh3pxd2b, Eng, Ikbke, Pth, Wnt7a, Mbp, Fev, Olfm1, Vtcn1, Nmur1, 4931414P19Rik, Spon2, Rragc, Sting1, Wt1, Smad4, Prr16, Tgfbr3, Tgfb3, Csf1r, Il6,
Tet3, Traf3ip3, Guf1, Epb41l4b, Apoa2, Tnf, Cirbp, Il2, Mir125b-1, Clnk, Tek, Il17re, Atad5, Lamtor1, Nr4a3, Nsd2, Lpl, Il2rg, Lgals9, Il17rb, Cryz, Ighe, Amh, Map2k1, Il4ra,
Ccl4, Ddx1, Ffar3, L3mbtl3, Pabpc1l, Ticam2, Fgf9, Dlk1, Slc6a4, Tbc1d23, Creb3l2, Qki, Cd274, Angpt1, Ppp3ca, Cd300c2, Cd86, Id3, Slc24a3, Tnfsf13, Defa2, Rhox2d, Lpar5, Hnrnpa1, Kat7,
Stat1, Niban1, Mirlet7a-1, Selenok, Pik3r1, Rock1, Pik3cb, Mup2, Crp, Cxcl17, Tnfsf11, Cd14, Il21, Arrb2, Nos3, Eno1, Crhr2, Pax6, Pla2g3, Tbx1, Il10, Cnbp, Wnt8b, Sox8, Polr3a,
Mapkapk2, Frmd8, S100a10, Havcr2, Cntn2, Riok3, Hras, Oas2, Rbms3, Adam19, Prrc2a, Adtrp, Steep1, Ythdf2, Postn, Dhx35, Galnt2, Sox10, Atf4, Dhx33, Ccr2, Myb, Atp6ap2, Hnf4a, Eif4a1,
Setx, Pten, Nmb, Anxa1, Il23a, Nmbr, Ctnnb1, Fbxo4, Upf3b, Srpk2, Depdc5, Bcl10, Astl, Srsf1, Oas1h, Mapk9, Hdac1, Nlrp6, Cd55, Gapdhrt2, Ywhag, Brd7, Akt1s1, Mdm2, Med26,
Agtr1a, Ncl, Avpr2, Gcgr, Il13, Znhit1, Rhox2f, Defa24, Sulf2, Cfap161, Celf3, Tnfrsf1a, Mettl14, Kdm6a, Fcnb, Arx, Nr1h4, Rbm4, Bcl3, Rif1, Rps7, Slc11a1, Ptpn6, Cntn1, Cd44,
Defa40, Il36a, Tut4, Cpeb1, Trmt10c, Tmed10, Mup5, Tmed2, Hfe, Cd46, Tlr5, Arrdc4, Dnmt3b, Ddit3, Nat10, Eif2b5, Appl1, Nek7, Sval2, Crebbp, App, Cebpe, Zbtb20, Noct, Nod2,
Grhl3, Ccl3, Mapk3, Cd37, Vps35, Osr1, Chrna7, Pdcd5, Slc24a4, Npm1, Atxn3, Tnp1, Casp4, Kdm1a, Yap1, Smyd5, Kpna6, Bmpr1b, Wdr24, Myc, Ntsr1, Crh, Fastkd3, Mecp2, Vegfa,
Fgf4, Lbp, Aif1, Agt, Akirin2, Grk2, Gsk3b, Cebpa, Hspb1, Sphk1, Nog, F2rl1, Ptger3, Tent2, Prg3, Phactr1, Wnt10a, Rbm38, Ripk1, Ifng, Alkbh1, Rnf207, Cldn3, Pym1, Il4,
Padi2, Lcor, Il5, Khdrbs3, Nlrc4, Chil6, Mbip, Oas3, Ngf, Runx2, Pnp2, Gria1, Ovol2, Eif2b4, Arid5b, Trim56, Wnt3a, G3bp1, Kat6a, Nfatc1, Ly96, Rbbp5, Twist1, Itk, Exosc3,
Ptpn11, Fzd5, Ccdc88b, Mettl16, Cd209d, Zcchc4, Atmin, Pbld1, Flt3, Irf8, Tent4a, Paxip1, Dtnbp1, Zc3h10, Krt17, H2-M3, Rbpj, Nrdc, Hnrnpd, Ubr5, Clec4n, Ccr7, Slc39a5, Hpn, Phb2,
Ocln, Tyk2, Trim65, Arid5a, Ercc6, Usp5, Sufu, E2f1, Rbm22, Zc3h14, Mir505, Eif3e, Ssb, Nlrp1b, Hsp90aa1, Pnp, Irf4, Tra2a, Rab7b, Il27ra, Il12b, Nfil3, Rhox2h, Hk1, Abl2,
Eri3, Prpf19, Mpl, Upf1, Cd34, Rab1a, Itga2, Mirlet7a-2, Adam2, N6amt1, Clec3b, Osr2, Dlx5, Hspa1b, Ifih1, Prkaa1, Hdac2, Vsir, Dhx29, Nodal, Egf, Nras, Nr5a2, Dazap1, Wdr77,
Vegfd, Hspa1a, Adam8, Rigi, Emilin1, Hnrnpu, Atf2, Elobl, Nrl, Rpl23, Opa1, Yy1, Fmr1, Rhbdd1, Wnt11, Mir133a-1, Zfp36, Ank2, Stat6, Cul3, Clec12a, Il27, Ythdf1, Cadm1, Snw1,
Prmt3, Atp13a2, Glmn, Chi3l1, Tmem135, Ddx3x, Cited2, Nfatc2, Ahi1, Nat8f2, Gjc2, Rpl5, Mup11, Lamp3, Elane, Mad2l2, Oas1d, Htr2b, F2r, Wnt5a, Ythdf3, Pgc, Itgb8, Pcbp1, Mir184,
Rnf152, Erbb3, Chil4, Mup3, Hoxd3, Xcl1, Calr, Pycard, Sirt1, Nfatc4, Mir361, Nup98, Ntrk2, Adipoq, Ikzf1, Ogt, Smo, Mmp12, Acta1, Sh3bgrl, Gsn, Trp53inp1, Adarb2, Dicer1, Wnt16,
Mir155, Polr3f, Prkaa2, Fbxw8, Aim2, Dlg1, Rhox12, Chuk, Ager, Anxa2, Mir452, Il9, C1qtnf1, Nlrp9b, Vim, Rps6kb1, Icosl, Nlrp10, Thrap3, Lin28a, Il1r1, Arnt, Cdh5, Stox1, Abl1,
Map2k2, Kmt5c, Coa3, Ank3, Pou3f1, Kdm4a, Edar, Lep, Plscr1, Prkdc, Dpy30, Aicda, Hcfc1, Hnrnpll, Nkx2-2, Slamf6, Acvr1b, Usp16, Cd226, Casr, Map3k7, Bsg, 1810019D21Rik, Kat2a, Sfrp4,
Hinfp, Itgax, Ncbp1, Nlrp1a, U2af2, Eif6, Card9, Lrrc32, Msn, Rarg, Hmx2, Cnn2, Osm, Fubp3, Zfp804a, Paip1, Prkd2, Gper1, Wnt3, Il18, Ticam1, Rora, Clec9a, Nkx2-1, Trim32,
Cd244a, Nck2, Arfgap2, Prdx6, Trpv4, Mif4gd, Eif2ak2, Fxr2, Tnfrsf13c, Pou4f1, Ago2, Samtor, Irak1, Mycs, F12, Jag1, Srsf5, Blnk, Chil3, Mir744, Laptm5, Eif4g1, Smarca4, Wapl, Sirt7,
Mtor, Rbm14, Cdk5rap1, Slamf1, Psg18, Eif4enif1, Phf2, Cldn5, Myom1, Hsf1, Eda, Actg1, Isg15, Macroh2a1, Rlf, Zcchc3, Mavs, Tusc2, Etv2, Pld1, Ptprc, Prkcq, Psg22, Taco1, Igf2bp1,
Zfp580, Rbmxl1, Slc38a2, Tcf12, Cd74, Gm30731, Mettl3, Ccl20, Fxr1, Foxc1, Uhmk1, Kdm5a, Ttn, Ighd, Ctcfl, Smn1, Trub1, Gja1, Ezr, Pou2f2, Setd2, Gapdh, Camp, Pms2, Irf5,
Nr5a1, Klrk1, Rbm4b, Pmp22, Gpr155, Itgb3, Sectm1a, Ppp1r15a, Id1, Mitf, Abcf1, Maz, Gbp5, Ly9, Kpna7, Il17ra, Polr3d, Secisbp2, Serpinb7, Sectm1b, Cd81, Adar, Nfe2l2, Prg2, Wars1,
Zfpm1, Smad2, Akap12, Piwil2, Cd40lg, Sry, Fus, C1qbp, Sox11, Agr2, Spon1, Oas1a, Rdx, Tarm1, Gimap5, Defb25, Creb1, Ccl5, Slc7a5, Scamp5, Aire, Agpat2, Fcer1a, Nfat5, Rsad2,
Rpusd4, Star, Defa23, Cdk1, Abcc8, Oas1e, Rela, Rps27l, C1qtnf3, Otud6b, Ppm1f, Lrrk2, Tent5a, Il12rb2, Il16, Nrg1, Il20rb, Brca1, Ephb2, Defa27, Fam98a, Shld2, Rmnd1, Chia1, Dyrk1a,
Extl3, Trp53, Kdm1b, Clu, Il12rb1, Mup1, Pip, Cd209b, Ephx2, Cux2, Calcr, Klre1, Gsdma3, Stx4a, Rps6kb2, Ctif, Reg3a, Rest, Gapdhrt, Kdm5b, Il7r, Mdk, Eloc, Lrrfip2, Mllt6,
Tet1, Defa3, Lcn2, Kdm3a, Cd55b, Eif4g3, Cdh3, H2-Q7, Rbbp9, Ido1, Celf1, Rps6ka2, Mir98, Rps4x, Traf3, Hmgn5, Ins2, Braf, Cd276, Wnt7b, Ramp2, Lin28b, Erp29, Stmp1, Setd4,
Irf7, Ptgs2, Rims1, Ptger2, Clns1a, Fam47e, Cngb1, Meltf, Mafg, Serp1, Drd2, Atm, Casp1, Mycn, Mapk8, Nr2e3, Sema7a, Smad3, Xiap, Tlr9, Isl1, Cd83, Mmp8, Pkm, Tyrobp,
Adra2a, Tlr6, Ucn, Kdm2a, Stap1, Gpsm3, Fgf2, Pid1, Cebpb, Mcoln2, Tmem119, Fshb, Adam3, Lamtor5, Ankrd42, Ptgis, Ddrgk1, Alox8, Tent5b, Bmp4, Nkx2-5, Nampt, Bmpr2, Tifab, Usp50,
Tnfrsf4, Il1b, Snf8, Rbm46, Rftn1, Cdk4, Shld1, P2ry2, Ogg1, Med23, Rhox13, Fcer2a, Fubp1, Mapk14, Ripk2, Btk, Rab3gap1, Eif4a3, Myt1, Ctsh, Scrib, Il18r1, Ptger4, Khdrbs1, Gdf7,
Upf3a, Hc, Rhox2g, Cd3e, Phf8, Lilra5, Ttc21b, Nat8f1, Ago1, Nat8f5, Ptk2b, Fastkd2, Cldn19, Oas1f, Defa5, Mkx, Rbm24, Cd28, Peli1, Smad1, Il36b, Ddx39b, Nfam1, Fgfr2, Hilpda,
Poldip3, Timm17a, Cd200, Ncoa3, Axin2, Cntf, Cyp1b1, Hmgb1, Park7, Arhgef2, Mif, Dazl, Smarcb1, Reg1, Nkx3-1, Il17a, Rock2, Panx1, Flt4, Ccr5, Actc1, Zfp64, Fcgr1, Cd2, Hnf1b,
Thbs1, Dhx58, Celf4, Actg2, Il15, Tcf3, Fam98b, Pabpc1, Id2, Sash3, Sp1, Klk7, Pkp3, Nrde2, Rims2, Prkn, Kdm4c, Cpeb3, Rel, Lrpprc, Plcg2, Tarbp2, Fadd, Crlf2, Hnrnpl,
Trp53bp1, Mir301, Snrnp70, Prmt1, Ltb, Ddx21, Il17d, Lum, Gimap3, Tardbp, Il10ra, Rara, Cebpg, Prkd1, Il23r, Irf3, Rab27a, Jak2, Scx, Gpi1, Fbln1, Defa25, Cybb, Pbld2, Alkbh4,
Sox9, Dnmt1, Rbp4, Rbm3, Brdt, Cyp3a13, Elob, Pdcl3, Ar, Mlh1, Dgkq, Polr2a, Trappc2, Afdn, Il1a, Akap6, Il17c, Il17f, Uqcc2, Kmt2a, Taf15, Nmu, Mir324, Tfrc, Pink1,
Defa31, Glyr1, Eef2, Banf1, Epx, Mettl8, Garin5a, Hnrnpa0, Gdf2, Rad21, Eif2ak3, Plxnb2, Tfr2, Nbas, Gas6, Aldh1a2, Il1rap, AI182371, Nwd1, Cd84, Csde1, Erbb2, Ppard, P2rx7, Defa34,
Trim15, Mir125b-2, Il33, Bmp2, Traf5, Mef2a, Gsk3a, Il7, Nr0b2, Wbp2, Tnfrsf8, Hes1, Cav1, Cd6, Spn, Clec4e, Mpv17l2, Ctnnd1, Dhx9, Zc3h12a, Shld3, Rhox10, Prmt5, Calcoco1, Psg23,
Stat5a, Apex1, Stoml2, Avp, Syncrip, Lif, Phb1, Mylk2, Ttbk1, Ccl19, Elavl1, Defa30, Tra2b, Usp22, Exosc6, Nat8, Vash1, Mir133b, Tnfrsf14, Ldlr, Ccbe1, A1cf, Sgms1, Zc3hav1

Gene set: GOBP_POSITIVE_REGULATION_OF_GENE_EXPRESSION
positive regulation of gene expression
Exact source: GO:0010628
